MYO1C (Homo sapiens): relations recorded in curated interaction databases

MYO1C interacts with ABI1 (IntAct/BioGRID) [PMID 31980649]; ABLIM1 (IntAct/BioGRID) [PMID 26496610]; ACE2 (BioGRID) [PMID 34709727]; ACTA1 (IntAct/BioGRID) [PMID 15558034, 24636949]; ACTA2 (BioGRID) [PMID 22939629]; ACTB (IntAct/BioGRID/HPRD) [PMID 16514417, 26496610]; ACTC1 (BioGRID) [PMID 30890647]; ACTG1 (IntAct/BioGRID) [PMID 26496610]; ACTN4 (IntAct/BioGRID) [PMID 26496610]; ADD1 (IntAct/BioGRID) [PMID 26496610]; AFAP1 (IntAct/BioGRID) [PMID 26496610]; AGGF1 (IntAct/BioGRID) [PMID 26496610]; AGR2 (BioGRID) [PMID 30575818]; AKAP1 (BioGRID) [PMID 34079125]; ANLN (IntAct/BioGRID) [PMID 26496610, 31586073]; AP3M1 (IntAct/BioGRID) [PMID 26496610]; APEX1 (BioGRID) [PMID 28986522]; AR (BioGRID) [PMID 32814769]; ARF6 (BioGRID) [PMID 34079125]; ARHGAP11A (IntAct/BioGRID) [PMID 26496610]; ARHGAP21 (IntAct/BioGRID) [PMID 26496610]; ARL13B (BioGRID) [PMID 35844135]; ARNT (BioGRID) [PMID 27684187]; ARPC1B (IntAct/BioGRID) [PMID 26496610]; ARPC3 (IntAct/BioGRID) [PMID 26496610].
MYO1C interacts with ARRB1 (IntAct/BioGRID) [PMID 17620599]; ARRB2 (IntAct/BioGRID) [PMID 17620599]; ATP1A1 (BioGRID) [PMID 35681168]; AURKB (BioGRID) [PMID 31586073]; BAG5 (BioGRID) [PMID 32850835]; BASP1 (IntAct/BioGRID) [PMID 26496610]; BAZ1B (BioGRID/HPRD) [PMID 16514417, 16603771, 23555303, 35831314]; BCAR1 (IntAct) [PMID 28007913]; BCL2L1 (BioGRID) [PMID 27684187]; BIRC3 (BioGRID) [PMID 30948266]; BMI1 (IntAct) [PMID 34316702]; BMPR1A (BioGRID) [PMID 27684187]; BSG (BioGRID) [PMID 34709727]; BTF3 (BioGRID) [PMID 33644029]; C11orf52 (BioGRID) [PMID 34079125]; C17orf49 (IntAct/BioGRID) [PMID 26496610]; C9orf78 (BioGRID) [PMID 35241646]; CALD1 (BioGRID) [PMID 35271311]; CALM1 (IntAct/BioGRID) [PMID 26496610, 30021884, 35271311]; CALM2 (IntAct/BioGRID) [PMID 24636949, 26496610, 30021884, 35271311]; CALM3 (IntAct/BioGRID) [PMID 26496610, 30021884, 35271311]; CALML3 (BioGRID) [PMID 33961781]; CAPZA2 (IntAct/BioGRID) [PMID 26496610]; CAPZB (BioGRID) [PMID 35271311]; CARD10 (IntAct/BioGRID) [PMID 26496610].
MYO1C interacts with CBL (BIND/BioGRID) [PMID 9367879, 19380743]; CCAR1 (IntAct/BioGRID) [PMID 26496610]; CCDC127 (IntAct/BioGRID) [PMID 26496610]; CCNF (BioGRID) [PMID 33729478]; CD2AP (BioGRID) [PMID 35831314]; CDC25C (IntAct/BioGRID) [PMID 28330616]; CDC42 (BioGRID) [PMID 31478661]; CDK2 (IntAct/BioGRID) [PMID 26496610]; CDK7 (BioGRID) [PMID 36042349]; CDK9 (BioGRID) [PMID 26209609]; CDKL2 (IntAct/BioGRID) [PMID 32707033]; CDKN2A (IntAct/BioGRID) [PMID 26496610]; CEP162 (IntAct/BioGRID) [PMID 26496610]; CEP170 (DIP) [PMID 20386726]; CFH (BioGRID) [PMID 34943047]; CFL1 (IntAct/BioGRID) [PMID 26496610]; CFL2 (IntAct/BioGRID) [PMID 26496610]; CFTR (IntAct/BioGRID) [PMID 26618866, 29924966, 36012204]; CGAS (BioGRID) [PMID 30471916]; CHCHD3 (IntAct/BioGRID) [PMID 26496610]; CHERP (IntAct/BioGRID) [PMID 26496610]; CHMP4B (BioGRID) [PMID 31586073]; CIAO1 (IntAct/BioGRID) [PMID 17353931]; CIT (BioGRID) [PMID 31586073]; CLASP1 (IntAct/BioGRID) [PMID 26496610].
MYO1C interacts with CLASP2 (DIP) [PMID 20386726]; CLEC16A (BioGRID) [PMID 36538041]; CLEC4D (BioGRID) [PMID 34709727]; CLEC4E (BioGRID) [PMID 34709727]; COBL (IntAct/BioGRID) [PMID 26496610]; COMMD2 (BioGRID) [PMID 35271311]; COP1 (BioGRID) [PMID 37689310]; COPE (BioGRID) [PMID 27684187]; CORO1C (IntAct/BioGRID) [PMID 26496610]; CORO2A (IntAct/BioGRID) [PMID 26496610]; COX15 (IntAct/BioGRID) [PMID 29128334]; CRIP2 (IntAct/BioGRID) [PMID 26496610]; CSTF2T (IntAct/BioGRID) [PMID 26496610]; CTBP1 (IntAct) [PMID 31041561]; CTIF (BioGRID) [PMID 33783327]; CTNNB1 (BioGRID) [PMID 27684187]; CTSB (BioGRID) [PMID 34709727]; CTSL (BioGRID) [PMID 34709727]; CTSS (BioGRID) [PMID 34709727]; CTTN (BioGRID) [PMID 35271311]; CUL3 (BioGRID) [PMID 35563538]; DAPK1 (IntAct/BioGRID) [PMID 32707033]; DBN1 (IntAct/BioGRID) [PMID 26496610]; DDX21 (BioGRID) [PMID 22939629, 35831314]; DDX39B (IntAct/BioGRID) [PMID 26496610, 27684187, 35973989].
MYO1C interacts with DEK (BioGRID) [PMID 35831314]; DEPTOR (BioGRID) [PMID 35216969]; DIXDC1 (IntAct/BioGRID) [PMID 26496610]; DLST (IntAct/BioGRID) [PMID 29128334]; DNAJA3 (BioGRID) [PMID 22939629]; DOCK7 (IntAct/BioGRID) [PMID 26496610]; DOK2 (IntAct/BioGRID) [PMID 31980649]; DOT1L (BioGRID) [PMID 35850772]; DPP4 (BioGRID) [PMID 34709727]; DSTN (IntAct/BioGRID) [PMID 26496610]; DUSP21 (IntAct/BioGRID) [PMID 28330616]; DUSP4 (IntAct/BioGRID) [PMID 31980649]; DUSP7 (IntAct/BioGRID) [PMID 28330616]; DYRK1A (BioGRID) [PMID 30979931]; E2F3 (IntAct) [PMID 22157815]; ECT2 (BioGRID) [PMID 31586073]; EGFR (BioGRID) [PMID 24797263]; EGLN3 (BioGRID) [PMID 26972000]; EIF3B (IntAct/BioGRID) [PMID 26496610]; EIF3I (IntAct/BioGRID) [PMID 26496610]; EIF4A2 (IntAct) [PMID 17353931]; ELK4 (IntAct/BioGRID) [PMID 31980649]; EMD (BioGRID) [PMID 17620012]; EPHA10 (IntAct/BioGRID) [PMID 35384245]; EPHA2 (IntAct/BioGRID) [PMID 35384245].
MYO1C interacts with ESR1 (IntAct/BioGRID) [PMID 20308691, 21182205]; ESR2 (IntAct) [PMID 21182203]; EVI5 (DIP) [PMID 20386726]; EZH2 (BioGRID) [PMID 36517590]; FARP1 (IntAct/BioGRID) [PMID 26496610]; FBL (IntAct) [PMID 16514417]; FBP1 (BioGRID) [PMID 32041737]; FBXO25 (BioGRID) [PMID 20473970]; FBXO30 (IntAct/BioGRID) [PMID 26496610, 33961781]; FBXO46 (IntAct/BioGRID) [PMID 26496610]; FBXW7 (BioGRID) [PMID 36159747]; FGD5 (BioGRID) [PMID 33762435]; FLII (IntAct/BioGRID) [PMID 26496610]; FLNA (IntAct/BioGRID) [PMID 26496610]; FMR1 (IntAct) [PMID 32525608]; FOS (IntAct/BioGRID) [PMID 35140242]; FURIN (BioGRID) [PMID 34709727]; FXR1 (BioGRID) [PMID 35271311]; GAK (IntAct/BioGRID) [PMID 26496610]; GIPC1 (IntAct/BioGRID) [PMID 17353931]; GLDC (BioGRID) [PMID 34244482]; GNB2 (BioGRID) [PMID 37689310]; GOLGA2 (IntAct/BioGRID) [PMID 29568061]; GRB2 (IntAct) [PMID 12577067]; GRK5 (BioGRID) [PMID 22952844].
MYO1C interacts with GSK3B (IntAct/BioGRID) [PMID 32707033]; GTF2F1 (IntAct/BioGRID) [PMID 26496610]; HACD3 (BioGRID) [PMID 31536960]; HASPIN (IntAct/BioGRID) [PMID 32707033]; HDAC6 (BioGRID) [PMID 35676659]; HDGFL2 (IntAct/BioGRID) [PMID 26496610]; HMGB2 (IntAct/BioGRID) [PMID 26496610]; HNRNPR (BioGRID) [PMID 22939629]; HSPA1A (BioGRID) [PMID 32687490]; HSPA1B (BioGRID) [PMID 32687490]; HSPA5 (BioGRID) [PMID 36042349]; HSPA7 (BioGRID) [PMID 32687490]; HSPA8 (BioGRID) [PMID 27684187, 32687490, 33961781]; IFITM1 (BioGRID) [PMID 34709727]; IFITM3 (BioGRID) [PMID 34709727]; IGF2BP3 (BioGRID) [PMID 35031058]; IKBKG (IntAct) [PMID 14743216]; ILF3 (BioGRID) [PMID 22939629]; ILKAP (IntAct/BioGRID) [PMID 28330616]; IMPDH1 (IntAct/BioGRID) [PMID 26496610]; IMPDH2 (IntAct/BioGRID) [PMID 26496610]; INF2 (IntAct/BioGRID) [PMID 26496610]; INS (BioGRID) [PMID 32457219]; IQCB1 (IntAct/BioGRID) [PMID 21565611]; IQGAP1 (IntAct/BioGRID) [PMID 26496610].
MYO1C interacts with ISG15 (BioGRID) [PMID 33024031]; ITPRID2 (IntAct/BioGRID) [PMID 26496610]; JMY (IntAct/BioGRID) [PMID 26496610]; JUN (IntAct) [PMID 25609649]; KAT2B (BioGRID) [PMID 23555303]; KCTD10 (IntAct/BioGRID) [PMID 26496610]; KDF1 (BioGRID) [PMID 32239614]; KDR (BioGRID) [PMID 23262137]; KHDRBS1 (BioGRID) [PMID 22745667]; KIF11 (IntAct/BioGRID) [PMID 26496610]; KIF14 (BioGRID) [PMID 31586073]; KIF1B (DIP) [PMID 20386726]; KIF1C (DIP) [PMID 20386726]; KIF20A (BioGRID) [PMID 31586073]; KIF23 (BioGRID) [PMID 31586073]; L1TD1 (IntAct) [PMID 25702638]; LAMTOR1 (BioGRID) [PMID 34079125]; LARP4 (IntAct/BioGRID) [PMID 26496610]; LASP1 (BioGRID) [PMID 25982273]; LATS1 (BioGRID) [PMID 35941108]; LCK (BioGRID) [PMID 34079125]; LIMA1 (IntAct/BioGRID) [PMID 26496610]; LMNA (BioGRID) [PMID 25948554]; LOXL2 (BioGRID) [PMID 31409639]; LRRC31 (BioGRID) [PMID 33005030].
MYO1C interacts with LRRK2 (IntAct/BioGRID) [PMID 20876399, 24725412, 31046837]; MAP1LC3B (BioGRID) [PMID 33545068]; MAP3K3 (IntAct) [PMID 14743216]; MAPT (IntAct) [PMID 35063084]; MCM5 (BioGRID) [PMID 25963833]; MCM7 (IntAct) [PMID 23764002]; MECOM (BioGRID) [PMID 30462309]; MED12 (IntAct/BioGRID) [PMID 26496610]; MED15 (IntAct/BioGRID) [PMID 26496610]; MED16 (IntAct/BioGRID) [PMID 26496610]; MEN1 (BioGRID) [PMID 35850772]; MEX3C (BioGRID) [PMID 26471122]; MISP (IntAct/BioGRID) [PMID 26496610]; MOB4 (BioGRID) [PMID 37536630]; MPRIP (IntAct/BioGRID) [PMID 26496610]; MRM1 (IntAct/BioGRID) [PMID 26496610]; MRPL55 (IntAct/BioGRID) [PMID 26496610]; MYC (BioGRID) [PMID 29467282, 35013218, 36424410]; MYH10 (BioGRID) [PMID 22939629]; MYH9 (IntAct/DIP/BioGRID) [PMID 20386726, 26496610, 35831314]; MYO18A (IntAct/BioGRID) [PMID 26496610]; MYO19 (IntAct/BioGRID) [PMID 26496610]; MYO1B (IntAct/BioGRID) [PMID 26496610, 35271311]; MYO1E (BioGRID) [PMID 35271311]; MYO5A (IntAct/BioGRID) [PMID 26496610].
MYO1C interacts with MYO6 (BioGRID) [PMID 35831314]; NCBP1 (IntAct) [PMID 32960270]; NCBP3 (IntAct/BioGRID) [PMID 26496610]; NEIL3 (BioGRID) [PMID 35031058]; NEK6 (IntAct/BioGRID) [PMID 17353931]; NEXN (IntAct/BioGRID) [PMID 26496610]; NPC1 (BioGRID) [PMID 33144569]; NPM1 (BioGRID) [PMID 35271311]; NSRP1 (IntAct/BioGRID) [PMID 26496610]; NTRK1 (BioGRID) [PMID 25921289]; NUP93 (DIP) [PMID 20386726]; NUPR1 (BioGRID) [PMID 32780723]; OCRL (IntAct) [PMID 25107275]; OXR1 (IntAct/BioGRID) [PMID 26496610]; PALLD (IntAct/BioGRID) [PMID 26496610]; PAN2 (BioGRID) [PMID 23398456]; PANX1 (BioGRID) [PMID 34079125]; PCNP (IntAct/BioGRID) [PMID 26496610]; PDGFRA (IntAct/BioGRID) [PMID 26496610]; PDLIM7 (IntAct/BioGRID) [PMID 26496610]; PHLDA3 (IntAct) [PMID 17353931]; PHLDB2 (IntAct/DIP/BioGRID) [PMID 20386726, 26496610]; PIK3CA (IntAct) [PMID 34591642]; PIM3 (IntAct/BioGRID) [PMID 32707033]; PINK1 (BioGRID) [PMID 31300519].
MYO1C interacts with PLEKHA4 (BioGRID) [PMID 31091453]; PLEKHG3 (IntAct/BioGRID) [PMID 26496610]; PNPO (IntAct/BioGRID) [PMID 26496610]; POLR1B (IntAct/BioGRID) [PMID 15558034, 16514417]; POLR1E (IntAct) [PMID 16514417]; PPP1CA (IntAct/BioGRID) [PMID 26496610]; PPP1CB (IntAct/BioGRID) [PMID 26496610]; PPP1CC (BioGRID) [PMID 30344098]; PPP1R12A (IntAct/BioGRID) [PMID 26496610]; PPP1R15A (IntAct) [PMID 29109149]; PPP1R3C (IntAct/BioGRID) [PMID 28330616]; PPTC7 (IntAct/BioGRID) [PMID 28330616]; PRDM16 (BioGRID) [PMID 30462309]; PRKCA (IntAct/BioGRID) [PMID 31980649]; PRKD1 (IntAct/BioGRID) [PMID 31980649]; PRMT1 (BioGRID) [PMID 34728620]; PSMA1 (IntAct/BioGRID) [PMID 29568061]; PTEN (BioGRID) [PMID 26561776]; PTP4A3 (IntAct/BioGRID) [PMID 17353931, 33961781]; PTPN2 (IntAct/BioGRID) [PMID 28330616]; PTPRCAP (IntAct/BioGRID) [PMID 28330616]; PYCARD (IntAct/BioGRID) [PMID 24407287]; RAB27A (BioGRID) [PMID 30833792]; RAB35 (BioGRID) [PMID 34079125]; RAC2 (BioGRID) [PMID 31871319].
MYO1C interacts with RAD18 (BioGRID) [PMID 27377895]; RAI14 (IntAct/BioGRID) [PMID 26496610]; RALA (IntAct/BioGRID) [PMID 26496610]; RANBP2 (DIP) [PMID 20386726]; RANGAP1 (DIP) [PMID 20386726]; RARA (BioGRID) [PMID 35271311]; RASA1 (IntAct/BioGRID) [PMID 31980649]; RBFOX2 (BioGRID) [PMID 34133714]; RBM10 (IntAct/BioGRID) [PMID 26496610]; RBM17 (IntAct/BioGRID) [PMID 26496610]; RBM33 (IntAct/BioGRID) [PMID 26496610]; RBM5 (IntAct/BioGRID) [PMID 26496610]; RBPMS (BioGRID) [PMID 34133714]; REEP5 (BioGRID) [PMID 34079125]; RHOB (BioGRID) [PMID 34079125]; RHOBTB2 (BioGRID) [PMID 31871319]; RHOD (BioGRID) [PMID 31871319]; RHOF (BioGRID) [PMID 31871319]; RHOG (BioGRID) [PMID 31871319]; RHOH (BioGRID) [PMID 31871319]; RHOV (BioGRID) [PMID 31871319]; RIGI (BioGRID) [PMID 32513696]; RIOK2 (BioGRID) [PMID 33961781]; RIOK3 (IntAct/BioGRID) [PMID 26496610]; RIPK3 (IntAct) [PMID 14743216].
MYO1C interacts with RMND1 (BioGRID) [PMID 32877691]; RNF38 (BioGRID) [PMID 35568845]; RNF4 (BioGRID) [PMID 32521226]; RPA1 (BioGRID) [PMID 24332808]; RPA2 (BioGRID) [PMID 24332808]; RPA3 (BioGRID) [PMID 24332808]; RPS6KB2 (BioGRID) [PMID 25324306]; RRN3 (BIND/BioGRID/HPRD) [PMID 15558034]; RRP1B (IntAct) [PMID 20926688]; RUFY1 (BioGRID) [PMID 36282215]; SAFB2 (IntAct/BioGRID) [PMID 26496610]; SAP18 (BioGRID) [PMID 22939629]; SCAF8 (IntAct/BioGRID) [PMID 26496610]; SCARB2 (BioGRID) [PMID 30833792]; SDCCAG8 (IntAct) [PMID 27224062]; SEPTIN7 (BioGRID) [PMID 22939629]; SEPTIN9 (BioGRID) [PMID 30975701]; SF3B1 (IntAct/BioGRID) [PMID 26496610, 35831314]; SF3B2 (IntAct/BioGRID) [PMID 26496610]; SH3BGRL (IntAct/BioGRID) [PMID 31980649]; SHC1 (IntAct/BioGRID) [PMID 19380743]; SIPA1 (IntAct/BioGRID) [PMID 26496610]; SIPA1L3 (IntAct/BioGRID) [PMID 26496610]; SIRT7 (BioGRID) [PMID 22586326]; SLFN11 (BioGRID) [PMID 33863777].
MYO1C interacts with SLX4 (IntAct) [PMID 19596235]; SMARCA2 (BioGRID) [PMID 31753913]; SMARCA5 (BioGRID/HPRD) [PMID 16514417, 23555303, 35831314]; SMU1 (BioGRID) [PMID 37689310]; SMYD5 (BioGRID) [PMID 35831314]; SNCA (BioGRID) [PMID 36634849]; SORBS2 (IntAct/BioGRID) [PMID 26496610]; SOX2 (BioGRID) [PMID 21280222]; SP1 (BioGRID) [PMID 22266860]; SPECC1 (IntAct/BioGRID) [PMID 26496610]; SPHK1 (IntAct) [PMID 25216046]; SPTAN1 (IntAct/BioGRID) [PMID 26496610]; SPTBN1 (IntAct/BioGRID) [PMID 26496610]; SPTBN2 (IntAct/BioGRID) [PMID 26496610]; SQOR (IntAct/BioGRID) [PMID 26496610]; SRPK1 (IntAct/BioGRID) [PMID 32707033]; SRPK3 (IntAct/BioGRID) [PMID 32707033]; SRSF2 (IntAct/BioGRID) [PMID 26496610]; SSH1 (IntAct/BioGRID) [PMID 26496610]; STAT1 (IntAct/BioGRID) [PMID 35140242]; STAU1 (BioGRID) [PMID 30948266]; STK3 (IntAct/BioGRID) [PMID 32707033]; STYK1 (IntAct/BioGRID) [PMID 35384245]; STYXL1 (IntAct/BioGRID) [PMID 27880917]; SUN2 (IntAct) [PMID 22555292].
MYO1C interacts with SUZ12 (BioGRID) [PMID 24457600]; SVIL (IntAct/BioGRID) [PMID 26496610]; SYNPO (IntAct/BioGRID) [PMID 26496610]; TADA3 (IntAct/BioGRID) [PMID 26496610]; TBCK (IntAct/BioGRID) [PMID 32707033]; TES (BioGRID) [PMID 28378594]; TFCP2 (BioGRID) [PMID 31501420]; TIMM13 (IntAct/BioGRID) [PMID 26496610]; TIMM29 (IntAct/BioGRID) [PMID 26496610]; TIMM8B (IntAct/BioGRID) [PMID 26496610]; TIPARP (BioGRID) [PMID 35439318]; TJP1 (IntAct/BioGRID) [PMID 26496610]; TJP2 (IntAct/BioGRID) [PMID 26496610]; TLE2 (BioGRID) [PMID 37689310]; TLR9 (BioGRID) [PMID 30277474]; TMOD1 (IntAct/BioGRID) [PMID 26496610, 33961781]; TMOD2 (BioGRID) [PMID 33961781]; TMOD3 (IntAct/BioGRID) [PMID 26496610]; TMPO (BioGRID) [PMID 28902428]; TMPRSS2 (BioGRID) [PMID 34709727]; TNF (BioGRID) [PMID 27545878]; TNIP1 (BioGRID) [PMID 36898370]; TOP3B (BioGRID) [PMID 34709727]; TP53 (BioGRID) [PMID 25144556]; TPRN (IntAct/BioGRID) [PMID 26496610].
MYO1C interacts with TRIM25 (IntAct) [PMID 22810585]; TRIM31 (BioGRID) [PMID 34650049]; TRIM37 (BioGRID) [PMID 33194618]; TRIM67 (BioGRID) [PMID 36215168]; TRIOBP (IntAct/BioGRID) [PMID 26496610]; TRIR (IntAct/BioGRID) [PMID 26496610]; TUBA1A (IntAct) [PMID 27291054]; TUBB3 (IntAct) [PMID 27291054]; TWF1 (IntAct/BioGRID) [PMID 26496610, 32707033]; TWF2 (IntAct/BioGRID) [PMID 26496610]; TXNL1 (BioGRID) [PMID 35831314]; U2SURP (IntAct/BioGRID) [PMID 26496610]; UBC (IntAct) [PMID 26496610]; UBE2O (BioGRID) [PMID 36273042]; UBE2Q2 (BioGRID) [PMID 16300736]; UCHL1 (BioGRID) [PMID 32120844]; UNC45A (IntAct/BioGRID) [PMID 26496610, 28514442, 33961781]; USP11 (BioGRID) [PMID 33567341]; USP20 (IntAct/BioGRID) [PMID 19615732]; UVRAG (IntAct/BioGRID) [PMID 26496610]; VCL (IntAct/BioGRID) [PMID 26496610]; VIRMA (BioGRID) [PMID 29507755]; WDR1 (IntAct/BioGRID) [PMID 26496610]; WDR5 (BioGRID) [PMID 33022573]; WEE2-AS1 (BioGRID) [PMID 36123327].
MYO1C interacts with WRAP73 (IntAct/BioGRID) [PMID 17353931]; WWC1 (BioGRID) [PMID 28720576]; WWP2 (BioGRID) [PMID 31048545]; YAP1 (BioGRID) [PMID 31501420]; YWHAB (IntAct) [PMID 24636949]; ZBTB18 (IntAct) [PMID 35800763]; ZC3H18 (BioGRID) [PMID 29298432]; ZIC3 (IntAct/BioGRID) [PMID 35140242]; ZNF746 (BioGRID) [PMID 25315684]; ZRANB1 (BioGRID) [PMID 35944360]; ZSCAN26 (IntAct/BioGRID) [PMID 26496610].
MYO1C is affected by ribosomal RNA (IntAct) [PMID 12769854, 14681455, 15558034, 16514417, 16603771, 21326359 and 7 more].
MYO1C is in a complex with BAZ1B (IntAct/CORUM) [PMID 12769854, 14681455, 15558034, 16514417, 16603771, 21326359 and 8 more]; DDX21 (IntAct/CORUM) [PMID 12769854, 14681455, 15558034, 16514417, 16603771, 21326359 and 8 more]; DEK (IntAct/CORUM) [PMID 12769854, 14681455, 15558034, 16514417, 16603771, 21326359 and 8 more]; ERCC6 (IntAct/CORUM) [PMID 12769854, 14681455, 15558034, 16514417, 16603771, 21326359 and 8 more]; MYBBP1A (IntAct/CORUM) [PMID 12769854, 14681455, 15558034, 16514417, 16603771, 21326359 and 8 more]; SF3B1 (IntAct/CORUM) [PMID 12769854, 14681455, 15558034, 16514417, 16603771, 21326359 and 8 more]; SMARCA5 (IntAct/CORUM) [PMID 12769854, 14681455, 15558034, 16514417, 16603771, 21326359 and 8 more]; SPEF2 (CORUM) [PMID 16603771].